Organism: Homo sapiens
Source: Harmonizome dataset HMDB Metabolites of Enzymes
Set type: metabolite
Association: protein-metabolite associations by manual literature curation
Measurement: association by literature curation

Genes (34):
- PNLIPRP1 (pancreatic lipase related protein 1)
- MOGAT2 (monoacylglycerol O-acyltransferase 2)
- PLB1 (phospholipase B1)
- MTTP (microsomal triglyceride transfer protein)
- APOB (apolipoprotein B)
- LIPF (lipase F, gastric type)
- PNLIPRP2 (pancreatic lipase related protein 2 (gene/pseudogene))
- APOC3 (apolipoprotein C3)
- CEL (carboxyl ester lipase)
- LPL (lipoprotein lipase)
- LIPE (lipase E, hormone sensitive type)
- CPT1A (carnitine palmitoyltransferase 1A)
- CD36 (CD36 molecule (CD36 blood group))
- APOA1 (apolipoprotein A1)
- PNLIP (pancreatic lipase)
- LIPC (lipase C, hepatic type)
- APOA5 (apolipoprotein A5)
- DGAT1 (diacylglycerol O-acyltransferase 1)
- APOA4 (apolipoprotein A4)
- LIPG (lipase G, endothelial type)
- PNPLA3 (patatin like domain 3, 1-acylglycerol-3-phosphate O-acyltransferase)
- CES1 (carboxylesterase 1)
- DGAT2 (diacylglycerol O-acyltransferase 2)
- MOGAT3 (monoacylglycerol O-acyltransferase 3)
- APOE (apolipoprotein E)
- MGLL (monoglyceride lipase)
- CETP (cholesteryl ester transfer protein)
- SLC27A1 (solute carrier family 27 member 1)
- LIPA (lipase A, lysosomal acid type)
- CPT1B (carnitine palmitoyltransferase 1B)
- PNPLA4 (patatin like domain 4, phospholipase and triacylglycerol lipase)
- MOGAT1 (monoacylglycerol O-acyltransferase 1)
- P4HB (prolyl 4-hydroxylase subunit beta)
- CPT2 (carnitine palmitoyltransferase 2)

Gene set: TG(20:0/18:4(6Z,9Z,12Z,15Z)/18:3(6Z,9Z,12Z))
Link: http://www.hmdb.ca/metabolites/HMDB46113
